# Hereditary Diffuse Gastric Cancer

Organism: Homo sapiens
Source: DisGeNET, all sources
Class: Neoplastic Process

Score 0.3 or more (293):
CDH1, IL1RN, KRAS, TP53, CTNNA1, APC, MUTYH, EGFR, MYC, MAP3K6, CHEK2, ACTC1, PLIN2, ADRB1, ADRB2, AFP, AGTR2, AHR, ALB, ALDH1A3, ALDOB, ALOX5, ANXA5, APEX1, BIRC2,
BIRC5, APOA1, AREG, RHOA, ATM, ALDH7A1, CCND1, BCL2L1, BDNF, BID, BLVRB, BMP2, BMP7, BNIP3, CA1, CA2, CASP8, CASP10, CAV1, RUNX3, CD44, CDH2, CDK4, CDKN1A, CDKN1B,
CDKN2A, CDKN2D, CTSC, CKB, CLCN3, CLN3, KLF6, CLDN3, CST1, CTNNA2, CTSL, CYP2A6, ACE, DDB1, GADD45A, DES, DNMT1, DNMT3B, DPAGT1, DPYD, HBEGF, TYMP, ECHS1, ECM1, EEF1A1,
EEF1A2, ENO1, ERBB2, ERCC1, ERCC2, F2R, FBP1, FGFR2, FGG, FHIT, FKBP2, GAST, FYN, GLI3, GSTP1, HMOX1, HNRNPL, HOXA2, HRAS, HSPA8, HSPB1, HSPD1, HTR1A, ICAM2, ID4,
IDH3B, IGFBP3, IGFBP7, IL1B, IL6, IL6R, CXCL8, TNFRSF9, ING1, IRF1, ITGA5, JUN, KISS1, KRT8, LGALS3, FADS1, M6PR, SMAD4, MARK1, MET, MLF1, KMT2A, MMP7, MMP10, MSX1,
MT2A, MTHFR, MUC1, MUC6, MX1, NDUFA2, NDUFS1, NDUFV1, NOS3, NOTCH2, NPM1, NT5E, PA2G4, SERPINE1, SERPINB2, PAX6, PDHA1, PGAM1, PHB1, SERPINA1, PIK3CA, PLAGL1, PLAU, PPARG, PPIA,
PPIC, PPP2R1A, PTPA, PREP, PRKAA1, PRKAB1, PRKCB, MAPK1, MAPK3, MAPK8, PRNP, KLK10, PTGS2, PTPRF, PTPRG, RAD23A, RARB, RARRES1, RBP1, RBP4, RGS2, RORA, RPL13, RPL15, RPL18,
RPS6, RPS15, RPS19, RPS21, RPS26, RXRB, SLC1A2, SNAI1, SNRPB, SOD2, SPRR2A, SREBF2, STAT3, TBX3, TFAP2C, TGFA, THBD, TIMP3, TNF, TPM3, TWIST1, TYMS, UMPS, XRCC1, XRCC3,
ZNF177, PSCA, TAF15, SYMPK, MIA, ARID1A, BAP1, ITGA8, CST7, PLPP1, AKR1C3, IRS2, TNFSF9, SUCLG1, FCGBP, SELENBP1, SLC16A3, RRP9, AURKB, IL32, WDR46, TMEM63A, MTSS1, SCRN1, TRAP1,
EBI3, MSLN, CNPY2, DLC1, FST, NOP56, ARL6IP5, CCT7, WIF1, FAM168A, BOP1, PRDX5, SERBP1, ZBTB20, GREM1, ACAD8, SNX5, FILIP1, PRPF19, MRPS18B, MRPL13, PYCARD, ABT1, CPSF1, POLR1H,
COPS7A, UBXN1, ZNF593, PLCE1, GMPR2, HIKESHI, NBAS, POLR3K, WWOX, PTOV1, KRT20, XAF1, RNF43, NAXD, CHFR, GKN1, EXOSC5, RANBP10, KMT2C, HRH4, MRPS11, FSD1, FAT4, EPHX3, PUS1,
ULBP2, URM1, REG4, ARFGAP2, ZNF559, KISS1R, SPZ1, TUBA1C, MIR22HG, ZNF160, LRRC3B, MBD3L2, DCBLD2, ATP6V0D2, PRR5-ARHGAP8, HOTAIR, ZNF667-AS1, CCAT1

Score 0.1 to 0.3 (1):
- REG1A (regenerating family member 1 alpha)

Score below 0.1, mostly text-mined (18):
MLH1, MRC1, CTNNB1, DSG2, FZR1, PALB2, BRCA1, BRCA2, CDX2, CTNND1, DSG1, JUP, MRE11, ST8, TFF2, TGFBR2, DNAJB4, MIR21

UMLS: C1708349
